Organism: Saccharomyces cerevisiae S288C
Source: Alliance of Genome Resources disease annotations
Evidence codes: IEA electronic annotation

Associated genes (1):
- NCP1 (NADPH--hemoprotein reductase): implicated via orthology, IEA based on POR (Hsa)

Disease: Antley-Bixler syndrome with disordered steroidogenesis
An Antley-Bixler syndrome that is characterized at birth or prenatally by malformations and deformities affecting the majority of the skeleton and other areas of the body with autosomal recessive inheritance of the FGFR2 gene.
Identifier: DOID:0050462
Synonyms: ABS1; Antley-Bixler syndrome, autosomal dominant; Antley-Bixler syndrome like phenotype with disordered steroidogenesis; Antley-Bixler Syndrome with Genital Anomalies and Disordered Steroidogenesis; Congenital Adrenal Hyperplasia Due To Apparent Combined P450c17 and P450c21 Deficiency; POR deficiency
Parent terms: is a autosomal recessive disease; is a Antley-Bixler syndrome; is a Urogenital Abnormalities
